Organism: Homo sapiens
Source: Enrichr library NCI-60 Cancer Cell Lines
Set type: genes highly expressed in a cancer cell line relative to other lines
Resource: http://biogps.org/downloads/

Genes (397):
ABAT, ABCF3, ACKR3, ADCY9, ADIPOR1, ADRM1, AKAP1, ALDH3B2, ALG13, ANGEL1, ANK3, ANXA9, AP1G1, AP4E1, APBB2, APPBP2, ARID4A, ARPP19, ARSD, ATAD2B, ATP2A3, ATP6V0A2, ATXN3, ATXN7L3B, B3GALNT1,
BAG3, BCAS2, BCAS3, BCL2L11, BLTP2, BMP7, BOLA1, BPTF, BRCC3, BRIP1, BRWD1, C1orf56, CA4, CALM1, CALML5, CASKIN2, CBFA2T3, CCDC170, CCDC47, CCDC6, CCN5, CD2BP2, CDH1, CDS1, CELSR2,
CENPN, CEP15, CERS2, CHMP1A, CHRNA5, CLDN3, CLDN9, CLTC, CNNM3, CNNM4, CNPPD1, COG7, COIL, COX6C, CPT1A, CREBZF, CSDE1, CSTF1, CTCF, CTNND2, CYB561, CYP1B1, DAAM1, DARS2, DBNDD1,
DCAF11, DCAF15, DCLRE1B, DCPH1, DCTN5, DDR1, DEF8, DHX38, DHX9, DOCK6, DSCAM, DTNA, EBAG9, EEF1A2, EHMT1, EIF2AK2, EIF5B, EMC3, EPB41L1, EPHA4, EPHB3, EPN3, ERG28, ESR1, ESRP2,
FAM174B, FBP1, FGFR2, FLVCR2, FOXA1, FTSJ3, FUT8, FUT9, FXYD3, GABPB1, GALK1, GALNS, GALNT6, GAN, GATA3, GATD3, GFRA1, GGCX, GID8, GNA13, GNA14, GPATCH2, GPD1L, GPD2, GPR37L1,
GRB2, GREB1, GSE1, H2AC14, H2AC17, H2AC8, H2AX, H2BC10, H2BC12L, H2BC17, H2BC21, H2BC4, H2BC5, H2BC6, H2BC7, H2BC8, H2BC9, H3-3B, H3C2, H3C8, H4C8, HDGFL3, HEATR6, HIPK1, HSPB1,
HSPB8, IDE, IFT122, IGF1R, IPO4, IRF9, IRS1, IRX5, ISG15, ITPK1, JUP, KIAA0513, KLHL20, KLHL26, KNOP1, KRT19, KRT8, KRT83, KYNU, LARP4B, LDOC1, LLGL2, LNPEP, LSM14B, LSR,
LSS, LXN, LYPD3, MAN1A2, MAPK6, MAPK9, MAPKAPK2, MBD4, MBTPS1, MCCC2, MCM3AP, MCM3AP-AS1, MED13, MED18, METTL13, METTL18, MGAT4A, MLYCD, MOCS3, MPZL2, MR1, MREG, MRPL46, MRPL9, MSMB,
MSX2, MYO5C, N4BP3, NAA60, NBN, NCOA1, NCOA3, NELFCD, NET1, NHERF1, NHP2, NMD3, NPEPL1, NPY1R, NR2F2, NRAS, NSDHL, NUCKS1, OAS1, OAS3, OBSL1, OGFR, OLFM1, OSGIN2, OSR2,
OTUB1, P2RY2, PACS2, PAK2, PATZ1, PBX1, PCYT1A, PDCL, PDK3, PFDN4, PGGT1B, PGP, PHB1, PHKG2, PHLPP2, PHTF1, PI4K2A, PI4KB, PIAS3, PIAS4, PIEZO1, PIK3R1, PLEKHF2, PMM2, PNPO,
PPDPF, PPIC, PPM1D, PPP1R3D, PRPF3, PRPF6, PRR15L, PRUNE1, PSMB4, PSMC5, PSMD12, PSMD4, PSMD6, PUS1, RAB15, RAB21, RAB30, RAB35, RABIF, RAD51C, RAE1, RALGAPB, RAP2C, RARG, RBBP5,
RBM8A, RHOBTB3, RHOD, RHOT2, RMND5B, RNF114, RNF115, RNF139, RNF31, RNF40, RNFT1, RPRD2, RPS6KB1, RRN3P1, RRP1, SAP30BP, SCN1B, SCNM1, SELENOT, SEMA4C, SF3B4, SGCG, SGF29, SH3BGRL, SH3GL3,
SIDT1, SIKE1, SIN3B, SLC10A3, SLC12A9, SLC15A2, SLC16A7, SLC19A1, SLC22A5, SLC27A6, SLC35B1, SLC37A1, SLC39A6, SLC61A1, SLC6A14, SLC7A2, SLC9A1, SMARCD2, SMG7, SMG8, SNRNP25, SNRPE, SP110, SPATA2, SPDEF,
SPOUT1, SQLE, SRPK2, SSH3, STRADA, STX6, SULT2B1, SUMO3, SUPT4H1, SURF2, SUSD4, SYNCRIP, SYTL2, SZRD1, TACO1, TAF4, TAF9B, TAOK2, TBC1D30, TBC1D9, TBL1X, TDRD1, TENT5A, TEX2, TFAP2C,
TFF1, TGIF2, THADA, THOC7, TLK2, TM9SF1, TMEM164, TMEM50B, TMOD3, TOGARAM1, TOR1A, TOR1AIP1, TOR3A, TOX4, TPBG, TPD52L1, TRAPPC10, TRAPPC2L, TRIM25, TRIM33, TRIM37, TUBD1, U2AF1, UBE3B, UBFD1,
ULK1, USP10, USP18, USP32, USP8, VAPB, WDR37, WDR4, WDR59, WDR73, WWOX, XBP1, XIAP, ZC3H11A, ZFP36L2, ZFYVE21, ZNF14, ZNF443, ZNF592, ZNF652, ZNF688, ZNF75D

Gene list: MCF7
